# abdominal obesity-metabolic syndrome 4

Organism: Homo sapiens
Source: Rat Genome Database disease ontology annotations
Evidence codes: IAGP association of genotype and phenotype

An abdominal obesity-metabolic syndrome that is characterized by obesity, hypertension, and early-onset coronary artery disease and that has material basis in heterozygous mutation in the CELA2A gene on chromosome 1p36.

Genes annotated directly (1):
- CELA2A (chymotrypsin like elastase 2A): IAGP from OMIM; IAGP from ClinVar PMID:25741868

Identifier: DOID:0080945
Synonyms: AOMS4
Parent terms: is a abdominal obesity-metabolic syndrome
